Organism: Homo sapiens
Source: Harmonizome dataset HMDB Metabolites of Enzymes
Set type: metabolite
Association: protein-metabolite associations by manual literature curation
Measurement: association by literature curation

Genes (34):
CEL, PNPLA3, MTTP, MOGAT3, PNLIPRP2, LIPC, CPT1B, PNPLA4, LIPA, APOC3, MOGAT2, CD36, PNLIP, APOB, MOGAT1, PLB1, APOA1, CETP, DGAT1, CPT2, P4HB, LIPE, LIPF, LPL, CPT1A,
DGAT2, LIPG, APOA4, SLC27A1, PNLIPRP1, MGLL, APOE, CES1, APOA5

Gene set: TG(20:3(5Z,8Z,11Z)/18:3(9Z,12Z,15Z)/22:5(7Z,10Z,13Z,16Z,19Z))
Link: http://www.hmdb.ca/metabolites/HMDB51298
